Organism: Homo sapiens
Source: Enrichr library Tissue Protein Expression from ProteomicsDB
Set type: proteins with high abundance in a cell line or tissue by mass spectrometry
Resource: https://www.proteomicsdb.org/

Genes (301):
ANKRD36, ARHGAP33, HOXD12, FSD1, NAA60, SMG6, DENND1B, PABPC1L, INS, KCNAB3, SLIT2, GPR143, CPEB1, SHARPIN, CD101, ZC3H12C, WDR97, ENTR1, PIGQ, UGCG, SMURF2, ESRRA, SMAD5, BBS4, ABCB11,
RBL1, SIX4, RASAL2, ARHGAP10, MYL12A, SVOP, KIAA1586, CSRNP3, PTPRD, RUSC1, DNAAF4, KDM5B, TMEM208, MCM10, CCND1, NELL2, MARCHF1, AKAP6, ZNF600, SLC9C2, POPDC3, TAF2, HMGCR, ACVR2B, EPHB1,
RHOBTB3, PCDHGA5, RNLS, SAMD14, RNF5, ZNF324, IFITM2, PAPPA, FBXL12, PIAS1, CCNE1, SLC35A3, SBF2, TRBC1, MTMR3, ELOVL2, OTX1, ERBB3, ZHX1, UNC5CL, SPINDOC, PRSS21, TOMM40L, RYR1, MAGEB6,
TEX13A, ETNK2, ANXA2P2, OR52Z1, DGKK, HSF2, BTG1, CHML, HSF4, KITLG, LY6K, PPTC7, HAUS2, SIDT2, RMI2, EXT1, WDR62, FAM107A, ZFP1, KLC3, LIAT1, CYLC1, ZBTB46, TPGS2, MIIP,
TPCN1, FLT4, MCTP2, SLC33A2, AXIN1, CKLF, MFSD12, TTL, ZNF688, FOXRED2, ARHGAP26, STIM2, NIPA1, BTN2A1, PLEKHH2, UBASH3A, ZNF233, SAMD13, KBTBD2, AKIRIN2, SBK1, CNIH3, DOCK8-AS1, ZBTB39, KCNH4,
KCNQ2, LEPROT, LYL1, GABRP, NSUN7, SOST, RFLNB, PGAM4, SLC39A12, RPP25, ZNF541, RFX4, HPDL, ELOVL4, UHMK1, ATP8A2, ISL1, USP49, RNF25, ATP6V1C2, GRID2IP, CDC42SE2, ANKRD20A4P, L3MBTL1, SYNDIG1,
USP9Y, TICAM1, ZNF286B, NPAS2, KIAA1328, UNC50, GK2, NEK8, ZNF653, SHISA3, CDKL1, TTC24, DCDC2C, CALHM4, SYT17, FAM156A, DDX11, CERS4, AMOTL2, MIGA1, SOS2, TAF8, KCTD16, DCC, NR4A1,
ZNF529, ZNF493, SMYD4, FRMPD3, UBE2E2, ZNF425, TMEM40, ANKRD24, LINC00523, ZNF644, DNAJC30, DUS1L, KCTD19, PRKCZ, CPNE7, NLRP12, LRRC9, C11ORF48, NEFH, DAGLA, PRMT8, LYG1, NLRP10, SRY, SOCS7,
TIGD2, SNX31, USP36, PSG9, SLC66A1LP, CSAD, OR52N5, TFDP3, ZNF20, PAX6, ATP6V1E2, KIR3DL2, RBM45, COX10, AGBL1, GRK6, JRKL, SLC35D2, ECT2, RNF17, PITX2, FANCA, TEX9, FZD2, EML5,
RTEL1, CNTN6, SLC50A1, TRIM65, ST8SIA6, TNFRSF11A, GNGT2, TAPT1, METTL8, GRAMD2B, ZNF341, MKX, ZNF404, ZNF117, ABI3, STAG3, KLF15, PDE1C, TLCD3A, ARRB2, BCAS4, YIPF6, FANCB, REXO6P, HACD1,
DLC1, PLEKHG4, KRT26, ZNF738, RASD2, FER1L6-AS1, KLHL33, SWSAP1, SACK1G, HDAC9, KSR1, TEN1, ZMYND19, OPHN1, FAM184B, SEMA3D, CLN8, ZNF766, ZNF436, MARCHF6, ALPK3, ADGRF4, DISC1, CD1E, FMN2,
FAM181A, C2CD3, KLHL32, CEP20, BAIAP2L2, DDX11L8, FAM187A, GRIK4, TLCD4, ANKRD27, LRP10, YDJC, CYP27B1, KCTD18, RPGRIP1L, YIPF2, BEND5, ZC3H11D, PARL, KIF26A, DAPP1, PELI2, SLIT3, SLC6A18, FBXL5,
SLFN13

Gene list: MCF-7/adr cell
